# mmu03450 Non homologous end joining

Organism: Mus musculus
Source: miEAA, miRWalk Pathways mature

microRNAs (4):
mmu-miR-324-3p, mmu-miR-136-5p, mmu-miR-140-5p, mmu-miR-124-3p
